Organism: Homo sapiens
Source: LncTarD

Positively regulated targets (1):
- PML (PML nuclear body scaffold): Prostate cancer, tumor-suppressive function(+); PMID 30279207

Regulator (lncRNA or gene): TCONS_00023979
